Breast HCC-202 PDB:200003 HCC202 R2-1
Homo sapiens, Enrichr library ProteomicsDB 2020

Set type: proteins with high abundance in a cell line or tissue by mass spectrometry
Resource: https://www.proteomicsdb.org/

Genes (407):
SENP6 C1orf35 PITHD1 EPPK1 PCBP1 LONP1 PCBP2 KRT2 ADAT1 MT-ND4 UBE2Z RPA3 ZYX PSMD1 EVI5 PPT1 ACP1 POFUT2 BLOC1S1 PHF12 HSP90AB4P RALY ITGB8 SCP2 RPL7A
HCFC1 RNPEP CYCS GSR BPNT1 LYPLA2 MAPKAPK2 RPLP0 MYG1 RAP2C OR1M1 FAU SLC25A11 QPRT IRS1 BCKDK UBA1 SLC35B2 SURF4 CSPP1 CORO1B SYAP1 SRI MPDU1 LYST
LAD1 HNRNPR RNF123 MT-ATP6 LATS1 EML2 GCA ERP29 PSMB4 MCCC2 AP3D1 HSD17B2 KRT1 MRPL3 BARD1 CAPZB RPS23 EMD SLIRP HSD17B10 MB PAFAH1B3 HNRNPAB ALDH7A1 ACAA1
ALDH2 NUTF2 RCC1 COX4I1 FLOT1 ATP5PO CIAO1 TRERF1 SELENOT ISOC2 VAPB RPL12 MDH2 NUDT19 MTCH1 PRDX1 DOP1B MRPL41 ABCF2 RPS9 SRRM2 MCTS1 TOMM22 MRPS7 TIAL1
TMEM245 RPL21 ZBTB2 RPL24 FBXL18 TPI1 SNRPE HADHB AP2B1 ATIC SLC25A22 ARPC1A HPDL SORT1 DAZAP1 TFRC KRT14 ALDH4A1 SLC25A3 GGCT CTSD PDE12 LMTK2 RPL37A PSMB2
GET3 PSMD2 KDM6A NPEPPS PGP NUFIP2 FLNA GDI1 MRPS10 PRDX5 RGL2 F11R PSMC6 NOP10 ZNF316 TRIM47 UBL4A CBR4 MLPH XRCC5 PSMB5 UBE4A NDUFB10 MRPL2 TMCO1
LARP6 H1-10 ACSL1 PARK7 NOL3 HID1 LSM4 GFUS TTC21B LYPLA1 COMMD9 DECR1 PSMA4 FAAP100 FAM8A1 PPIB STARD13 PNP BAG6 CDK5 TPCN1 IFT27 CCDC47 IARS1 GAA
RPL18 ELMOD2 GYG1 PHF21A CRABP2 PSPH TMED9 FBL PCYOX1 ACSS3 ABHD11 PSMD10 YTHDF1 EIF4G1 ARMC10 NAPG PPP2R5D LXN HMGB3 TPD52 PA2G4 GOT2 TRIM33 PSMD8 GRB7
ACSF2 NIPSNAP3A HS1BP3 PYCR3 BROX EEF1G PPP3CA CHRAC1 TXNDC17 GCLM HIBADH PYCR1 GMPPB KRT7 RHEB CFDP1 SAR1A PSMA1 OTUB1 FUCA2 TMX1 ACTR2 RPS4X GTF2IRD1 SQLE
GNPNAT1 HUWE1 REST PLIN3 ATP6V1A CISD3 GORASP2 POLI MTX1 MAVS TNRC6C SLC25A10 HSP90AA5P FAM120C ADI1 RPL29 TNRC18 RPS18 RDH14 SLC7A1 BLVRA ACAA2 HIP1R SARNP ACBD3
DBT TCP1 TSPYL2 SNX14 TMEM167A TAGLN2 SPRYD7 BANF1 LAMTOR2 RPL35A TPD52L2 D2HGDH RPS5 HBA2 RPS15A MRPS34 CASZ1 PYCR2 COPS6 SPR TRIM28 RPL31 NIP7 GCLC TMEM214
GSTK1 SLC25A1 BAZ1A GOT1 ITPA KSR1 RABIF EEF1D VKORC1L1 RHOT2 EIF3F PFDN6 MRPS25 RPL7 NDEL1 ATP5MG VDAC3 PPIF EFHD1 BCAS1 GALNT6 RPSA PPIC BAIAP2L1 RBM14
LYPLAL1 TDRKH HACL2 ELMO3 ITIH3 RPL36 DNASE2 RAC1 DHCR7 ABHD16A TBX3 ATP6V0A2 EPC1 RPL13 ACOT13 CS FBXO11 SEPTIN9 KRT19 BCOR CPSF3 ALDH1B1 PEX19 SSH3 RHBDD2
IDH2 ASS1 PHF8 TIGAR MGMT OCIAD2 RAB22A GALNT3 LRRC59 SCAMP1 SRSF7 BPNT2 AK1 RAB1B ASNS KRT4 SLC25A24 RAB7A SREBF2 PADI2 CRAT NIPSNAP1 USP14 SEC23A EXOC7
EXOSC2 SIK2 ARHGAP39 CSNK1A1 RPS2 VDAC1 XPO1 SAP30BP USP40 NUDT8 CEPT1 TPD52L1 DDB1 PAAF1 AHDC1 PLXNA2 KATNAL2 RPL3 CLPTM1L SLC67A1 DCXR MRPL11 GPD1L UBFD1 GMPR2
ELOB PAK4 HNRNPU CYB5R3 TECR RPS6 FAHD1 EEF2 FCER1G PTBP1 SRSF3 ANO10 PHB2 SUSD2 MANSC1 DNAJA1 CBFA2T2 RMDN1 DDOST RPS13 QARS LSM6 MOV10 RPS7 SF3B3
AP1B1 PFN1 PSMC4 PRCC ETF1 JUNB JUP
